Gene set: NCIH1734
Species: Homo sapiens
Database: Harmonizome dataset CCLE Cell Line Gene Expression Profiles
Description: disease: adenocarcinoma; non-small cell lung cancer (Cell Line Ontology, CLO_0008015)
Set type: cell line
Association: gene-cell line associations by differential expression of gene across cell lines
Measurement: gene expression by microarray

High expression (173):
PDE10A LOC100505478 LILRP2 LOC100132356 ETNPPL ULBP3 PITX2 FAM20A KIR2DL1 BTC KIR2DS4 COL25A1 SFTPB SDR16C5 POLB IDO2 PDCD10 HINT3 MTCH1 PCDHB17P BPIFA1 PDC GINM1 MAMLD1 BCL3
SLITRK6 PPIL1 BPIFA2 PRDX4 ATP11A ST8SIA1 SFTPA2 CLDN10 MFSD11 SCEL KIR2DL4 B3GNT6 MAGEL2 BMAL1 HPSE RP1 PITPNC1 SEC62 PCDHB7 KIR3DL1 TMEM178A CDO1 DAW1 PCDHB6 DUSP13B
KIR3DL2 BMP5 ZBTB10 NCOA7 NRK IKBKB CDC50A C6orf89 PRKAB1 ABCC10 CCN6 TFAP2D FUCA1 PHLDB3 KIR2DL3 BPIFB4 ACP2 TMEM213 PSG1 PHC3 CD55 GOLIM4 GIP ENPP4 SYT5
LAIR2 LEPR ACTA1 SLC39A1 SLC6A14 C16orf89 RND1 SAT1 BRDT METTL1 IP6K3 SLBP TACC2 ALAD RAET1E PHLDA2 SLCO2A1 MYNN TSPAN31 TCIM PCMT1 DPY19L1 PENK TDRD10 TM2D2
GMNN TGOLN2 MRPL14 RBBP9 LOC728819 CLPX PCDHB4 SCN4B MEA1 KIAA1217 TMEM14C ZPLD1 MYL6 CHCHD7 SAGE1 CDK4 CTDSP2 NECTIN2 NKX2-1-AS1 GRK5 CRISPLD1 ZNF226 ORMDL2 PCYOX1 SWI5
PRTFDC1 VPS45 POC1B TNFRSF10C ACO1 PCDHB5 CDH24 ANKRD29 FILIP1 GXYLT1 MIPOL1 GGCX TMEM106C LOC100130856 FNDC3B FMR1NB NCSTN ESYT1 TMBIM6 RING1 DOCK9 CA11 PGAM2 CTSS HORMAD1
ACOT9 LPL CERS5 DNAH8 TRPC6 B3GALNT1 ERGIC2 LOC100128239 SLC6A3 MBIP ST3GAL5 TNFSF15 CLCNKB BET1 AQP4 PDCL2 RRP36 LOC541472 TPMT BTBD6 CEACAM19 LMO3 SFTPD

Low expression (254):
FAM181A-AS1, LOC100505498, NOL10, MAB21L4, MATN1, GSK3B, RPL35A, LINC00314, GFOD2, ATXN3L, RSPH6A, POPDC2, GTF2E1, THAP4, LINC02912, ART1, SNTG1, VIT, NDUFB4, CYLC1, CD69, VSTM1, FAM151A, MYCBPAP, FAM9C,
USP24, LOC100286922, FLJ37035, FAM47C, RPAP1, LRRC58, KPNA1, TIMMDC1, LOC100506258, KDM8, MIX23, QRICH1, IFNA1, OR7A10, EN2, ZNF436-AS1, ZNF354C, OR51E1, GPR12, RWDD2B, C1orf87, MGC15705, CAPS2, CNTN6, PAPOLG,
FCRL4, TRBV25-1, SIGLEC8, ADAMTSL5, NFASC, COMP, LOC100652999, LOC400692, ANGPTL7, LRRC19, NUDT2, LRCH3, GALNTL5, FHL5, STX16, TNP2, VPS36, TMEM119, PLXNA4, ALKAL2, SFSWAP, WDR5B, LOC285423, IDUA, LOC93432,
LOC145694, RBM39, FYTTD1, RNASEH1, BTNL3, SEPTIN1, SLCO2B1, HCN4, SETDB2, DDX3Y, UMPS, RANBP10, SMCO3, C1QTNF7, ATP10A, MAP3K19, IHH, ANGPTL6, PAX2, ELN, LRAT, IL26, C19orf44, CD101, LOC100507513,
HOXB8, CLDN9, TSPAN16, USP19, MECP2, FRMD7, LINC02078, KDM4C, SRRM4, HPS4, HOXA-AS2, FPGT, SMCO1, ANGEL2, DNAJB8-AS1, ARFGAP1, ZCCHC4, STK11, SFRP4, PRMT8, RCBTB1, PHKA2, STK25, ESD, LOC100507389,
SOST, CD5, NTPCR, LGI4, CLEC4D, CIMIP6, PHF21B, HMG20A, LOC286437, HOXA2, TSHZ1, CAB39L, TAFA5, CFAP96, CCKAR, THEMIS, ENGASE, CDPF1, HAGLR, DPH5, HDLBP, TTC21A, TSNAX, KLRD1, COL23A1,
FAM162A, LINC00052, CCDC93, KATNBL1, LY6D, RNASE2CP, FCRLA, OMA1, SPINK6, SULT1B1, LOC100130452, CEMP1, PRNT, ARIH2, RABL3, JCHAIN, NAT2, THAP3, RUBCN, ZNF333, DNAH9, SEPTIN4, LOC100505870, ADSS2, MIR205,
FZD4, DHRS12, POMC, CTSG, APH1B, AKAP8, IGKV4-1, KSR1, POU3F1, D2HGDH, CCDC190, GIGYF2, ALPI, UBXN10, ACBD6, LOC339666, PISD, UBE2G2, LRRC72, NTN3, ARFGEF2, MAP3K2, TATDN3, PNLIP, SMG7,
LOC400958, PERM1, LCNL1, ERICH3, KRT6B, RTN4RL1, TTPA, SPMIP10, MMRN1, ACTR5, PIH1D2, LARS1, TBX5, PPP2R2C, PIGQ, LOC284788, ZNF500, LINC00528, SEMG1, DEPDC5, ACSF3, ZNF555, CDC73, MYRF-AS1, ASB1,
SRSF6, AMELX, ACSM5, FOXI1, CLINT1, SPATA42, HSPA1L, CYTIP, TBX20, SSX5, ZNF556, EEF1A1, H2BC12, CCSAP, SUCLA2, LIPT1, PYROXD1, ETFBKMT, FLJ41757, SLC22A11, ANKRD60, IGHV3-7, SPG11, LEP, TIGD6,
KRT33B, FAM110B, PRRT1, CXCR2
